# BIOCARTA_IL6_PATHWAY

Organism: Homo sapiens
Source: MSigDB C2, Enrichment Map gene sets

Genes (18):
- CEBPB (CCAAT enhancer binding protein beta)
- CSNK2A1 (casein kinase 2 alpha 1)
- FOS (Fos proto-oncogene, AP-1 transcription factor subunit)
- GRB2 (growth factor receptor bound protein 2)
- HRAS (HRas proto-oncogene, GTPase)
- IL6 (interleukin 6)
- IL6R (interleukin 6 receptor)
- IL6ST (interleukin 6 cytokine family signal transducer)
- JAK1 (Janus kinase 1)
- JAK3 (Janus kinase 3)
- JUN (Jun proto-oncogene, AP-1 transcription factor subunit)
- MAP2K1 (mitogen-activated protein kinase kinase 1)
- MAPK3 (mitogen-activated protein kinase 3)
- PTPN11 (protein tyrosine phosphatase non-receptor type 11)
- RAF1 (Raf-1 proto-oncogene, serine/threonine kinase)
- SHC1 (SHC adaptor protein 1)
- SOS1 (SOS Ras/Rac guanine nucleotide exchange factor 1)
- STAT3 (signal transducer and activator of transcription 3)
